GO term: regulation of cell proliferation involved in kidney morphogenesis
Species: Mus musculus
Database: Gene Ontology annotations
Description: Any process that modulates the frequency, rate or extent of cell proliferation that contributes to the shaping of the kidney.
Identifier: GO:0061006
Parent terms: is a regulation of cell population proliferation; part of kidney morphogenesis
Aspect: biological process
Evidence codes: IMP mutant phenotype

Genes annotated directly (1):
- Ppp3ca (protein phosphatase 3, catalytic subunit, alpha isoform): involved in, IMP PMID:15509543
